# SHOX-related short stature

Organism: Xenopus laevis
Source: Alliance of Genome Resources disease annotations
Evidence codes: IEA electronic annotation

A bone development disease characterized by height below the third percentile for chronological age that has material basis in mutation in the SHOX gene or the SHOXY gene on chromosomes Xp22.33 and Yp11.2, respectively.

Associated genes (2):
- shox.L (SHOX homeobox L homeolog): implicated via orthology, IEA based on SHOX (Hsa)
- shox.S (SHOX homeobox S homeolog): implicated via orthology, IEA based on SHOX (Hsa)

Identifier: DOID:0112120
Synonyms: idiopathic familial short stature; ISS
Parent terms: is a monogenic disease; is a bone development disease; is a Growth Disorders
